GO term: lymphocyte differentiation
Species: Canis lupus familiaris
Database: Gene Ontology annotations
Description: The process in which a relatively unspecialized precursor cell acquires specialized features of a lymphocyte. A lymphocyte is a leukocyte commonly found in the blood and lymph that has the characteristics of a large nucleus, a neutral staining cytoplasm, and prominent heterochromatin.
Identifier: GO:0030098
Synonyms: lymphocyte cell differentiation; lymphocytic blood cell differentiation
Parent terms: is a lymphocyte activation; is a mononuclear cell differentiation
Child terms with annotated genes: natural killer cell differentiation (6); B cell differentiation (35); T cell differentiation (69)
Aspect: biological process
Evidence codes: IEA electronic annotation

Genes annotated directly: involved in, IEA (4):
IKZF1, RELB, LY6D, IKZF3

Further genes annotated to more specific terms (97):
A0A8I3P6P0, A0A8I3Q4C9, ADGRG3, AIRE, ANXA1, ASCL2, ATF2, ATM, ATP11C, AXL, BATF, C17orf99, CCR7, CD28, CD3D, CD3E, CD3G, CD4, CD79A, CD79B, CD8A, CEBPG, CHD7, CTSV, DLL4,
DOCK10, DOCK11, ENTPD7, EOMES, FADD, FCER1G, FLT3, FLT3LG, FNIP1, FOXN1, FOXP3, GATA3, GLI3, GPR183, GPS2, HMGB1, ICOS, IL12B, IL21, IL6, IRF2BP2, ITK, JAG2, KAT7, KIT,
KMT2A, LCK, LEP, LEPR, LFNG, LMBR1L, LRRC8A, LY9, MEN1, MTOR, NFKBIZ, NOTCH2, PBX1, PDP2, PLCG2, PRR7, PTK2B, PTPRC, RAG1, RAG2, RHOH, RSAD2, SCART1, SEMA4A, SLAMF1,
SLC39A7, SMC2, SOX4, SPI1, ST3GAL1, STAT4, TBX21, TGFB1, THEMIS, TMEM98, TNFSF8, TOP2B, TOX, TPD52, TRAF3IP2, USP44, YY1, ZAP70, ZBTB46, ZBTB7A, ZBTB7B, ZFP36L1
